Organism: Canis lupus familiaris
Source: Gene Ontology annotations
Aspect: biological process
Evidence codes: IBA biological aspect of ancestor; IEA electronic annotation

Genes annotated directly (2):
- COG4 (component of oligomeric golgi complex 4): involved in, IBA
- DOP1B (DOP1 leucine zipper like protein B): involved in, IBA

Genes annotated directly: involved in, IEA (4):
COG5, COG2, COG1, COG7

Genes annotated directly: involved in, IBA; IEA (4):
COG3, COG6, COG8, GOLGA5

GO term: retrograde transport, vesicle recycling within Golgi
The retrograde movement of substances within the Golgi, mediated by COP I vesicles. Cis-Golgi vesicles are constantly moving forward through the Golgi stack by cisternal progression, eventually becoming trans-Golgi vesicles. They then selectively transport membrane and luminal proteins from the trans- to the medial-Golgi while leaving others behind in the trans-Golgi cisternae; similarly, they selectively move proteins from the medial- to the cis-Golgi.
Identifier: GO:0000301
Synonyms: retrograde (vesicle recycling within Golgi) transport
Parent terms: is a intra-Golgi vesicle-mediated transport
